Organism: Homo sapiens
Source: ChEA3 tissue library, all tissues
Content: genes co-expressed with the factor in samples of this tissue

Co-expressed genes (300):
GSTA4, NXPH1, FIG4, MLLT11, NREP, FAM241B, TUBA1A, ATXN7L3B, EBLN2, CRMP1, ATAT1, RP11-17M15.2, GOLGA8CP, RBM18, KLHL7, RP3-412A9.15, FNBP1L, TUBB2B, TOPORS, FXYD6, SSBP2, YWHAQ, AC019070.1, ZNF480, GNG2,
VSTM2A, MARCHF6, WSB1, H3-3B, KBTBD6, DLX5, TUBB2BP1, RO60, PAK5, JPT1, RP11-963H1.1, VTA1, FEZ1, WDR47, PSPHP1, MYNN, ZNF667, STMN4, CCDC90B, ZNF627, RP1-102G20.2, PHACTR3, ARID4A, MRPS35, BLCAP,
ERCC8, RSBN1, UBE2E3, MAP2, KLC1, ZNF529, PJA1, TERF2IP, RP11-217O12.1, RUFY3, ZNF714, PFN2, DLX1, TAGLN3, ZNF555, DDX5, CD200, JAKMIP2, GDAP1L1, ANKRA2, MAGED4B, DET1, NOL4L, SEPTIN7, REEP1,
PNMA1, CXADR, ZNF177, INA, MOAP1, USP11, WNK3, CDH12, KIFAP3, WASF1, TMEM35A, RP11-573D15.1, DPYSL5, MEAF6, TSC22D1, ELMO2P1, GPR6, C18orf32, TTC3, ZNF543, DTD1, BMP3, CADM1, ZSCAN16, TPGS2,
KMT2E, PCDHB2, TRO, SRP9, ZFP1, PAFAH1B3, MORN4, GPBP1, ZNF8-ERVK3-1, PLS3, SOX11, CBX5, DUS4L, ZNF300, CCT4P2, BEX1, ELAVL4, MAGEL2, EMC8, SNRPN, ANKMY2, RTN1, BTBD8, KLHL35, TMEM128,
HSDL1, ST6GAL2, FAN1, SOX4, CTD-3006G17.2, LINC02210, ACTL6B, ING3, MED21, CFAP20, TUBB3, AC138645.1, FBXL2, GET1, DBIL5P2, TMEM169, ST8SIA2, TCEANC, AMZ2P1, RP11-820K3.3, BTF3L4, ABCB9, ZNF512, SDCBPP2, PCDHB14,
HMGN1, COQ10BP2, SKP1, HMG20A, GABRA3, ACTG1P18, LNPK, ZC2HC1A, STMN1, RP11-690I21.3, PMS2P4, NOVA1, TUBB2A, GDAP1, RP11-386G11.11, C5orf15, DRAXIN, CRYZL1, TAF7, EPHA5, IP6K2, AL365202.1, RCN2, ZNF224, TMEM50B,
SLC25A14, RP11-208G20.2, RCN1P2, MYT1L, GAD1, NUDT3, SLC26A8, BBS7, RAB33A, ERCC3, WDR48, RP11-539G18.1, TBCB, MACROH2A2, MAP1B, FAM110B, APC, AASDHPPT, LRRTM4, TMEM39B, PCDHB15, HNRNPA1P11, PRMT8, ZNF286B, SLC16A14,
RUNX1T1, ZNF674, TMTC4, RSPRY1, RPGRIP1L, SRGAP3, HSD11B1L, AC073657.1, FDFT1, ARMC8, PDS5B, GARNL3, ZNF117, ZNF821, ZNF181, SDCCAG8, RUFY2, CSRNP3, RP1-281H8.3, ZNF791, MATCAP1, RP11-14I17.1, CALM2, SPAAR, MAPK10,
PARP2, THAP5, ASAH2B, ZNF260, FBXO21, TTLL5, PNMA8A, ANKRD45, PXYLP1, NLGN4Y, VPS72, ZNF737, SLC32A1, SERINC1, JKAMP, THAP3, ITFG1, ZNF559-ZNF177, ZNF174, ATCAY, ARL2BP, GOT2P3, STAG3L4, DNAJA1, DYNLT1,
RP5-1063M23.3, CFL1P1, ASCL1, MVB12B, ARHGAP32, OAZ2, ZNF876P, TM2D3, ZNF84, NCBP2, TTC5, RP11-33B1.1, EIF1B, COMMD3-BMI1, PPFIA2, ELP3, HSF2, HNRNPH2, MOB4, PDCL, C1D, SANBR, NARF, HNRNPA1L3, MTRES1,
RRAGB, TMPRSS11GP, ZNF573, PDE6B, SRP14, ZNF540, ZNF880, BEX4, PCID2, NAA25, MSANTD3-TMEFF1, AKAP7, UCHL1, ZNF71, SETBP1, ZNF436, C22orf39, KYAT1, PTPN4, ZNF576, ASB8, RP11-318K12.3, AC004980.9, SUGT1, CDH2

Transcription factor: ZSCAN26 (zinc finger and SCAN domain containing 26)
